DSPP (Homo sapiens): relations recorded in curated interaction databases

DSPP interacts with DVL2 (BioGRID) [PMID 34299191]; HEXIM1 (BioGRID) [PMID 29845934].